hsa-miR-211
Homo sapiens, Harmonizome dataset TargetScan Predicted Conserved microRNA Targets

Link: http://www.targetscan.org/cgi-bin/targetscan/vert_70/targetscan.cgi?mirg=hsa-miR-211
Set type: microRNA
Association: target gene-microRNA associations predicted using conserved miRNA seed sequences
Measurement: association by computational motif search

Genes (656):
TTYH1, KXD1, PPARGC1A, ZNF629, RSPO4, SLC37A3, POLA1, SPRYD7, DNAJC13, CAMK1, LRMDA, SSRP1, FHIP1B, FRAS1, MRPS17, GSPT1, DCUN1D3, SLC43A1, ALPL, PHOX2B, EFNB3, VWA8, NOVA1, C9orf72, PPIC,
SF3B1, EEF1E1, HSPH1, CHP1, TGFBR2, EPHA7, NTRK2, AP1S2, IPO8, HHEX, SMIM13, ZNF793, ANKRD13C, LATS1, MLLT3, PRRX1, EPHA5, PKHD1L1, MTMR7, RPS6KA5, HAPLN1, ZNF521, RAB10, SLC16A6, EPHB2,
ESRRG, ZNF423, RNF217, NRBF2, DNM2, CLIP4, RELL1, DDX18, CSRNP2, RREB1, SAMD5, FARP1, C2CD2, HNRNPA2B1, RHOT1, RHOBTB3, LRRC40, RIMS2, DHH, EPHB6, GCSAM, ACADL, ZBTB7C, SIX1, TCF12,
AP2A2, PLXNA2, FAM177A1, TCHH, POU2F2, FRS2, WWC3, HCAR2, ATF2, VEZT, SEC24D, CHD5, HSD17B2, CHN2, KMT5A, GPC3, DPF1, PPCS, COL5A3, CCNY, SLA2, RAB40B, KHDRBS3, SASS6, SDHAF1,
RAB22A, HOOK3, GATD3, HGSNAT, LSM5, EZR, TMEM178B, CACNG2, RRM2, SOCS6, TOX3, IGF2R, ST7, XRN1, JARID2, PDE4A, HCAR3, GP2, B3GNT5, GRIN2B, MME, BMPR1A, DVL3, BTBD1, SHC1,
ARCN1, THRB, SSR3, TCP11L1, RPS6KC1, SH3PXD2A, ZMYND8, ARHGEF33, ZBTB7A, LMOD3, ANGPT1, RHOBTB1, RBMX2, SEC61A2, NXPH4, FJX1, NCOA7, SHF, TRIM41, NEUROG2, AP1S1, GRPR, MAP1LC3B, FNIP1, TPPP,
AGBL4, ZDHHC14, SMOC1, SCNM1, RTKN2, GRM1, ARHGAP10, BIN1, AK4, FBN2, RGS16, HMX1, TNFAIP8L2-SCNM1, CCDC120, AGK, NFATC3, SIRT1, UBE2J1, GLIS3, HAPSTR1, BCL2, GTPBP2, AMOT, IPO5, FBXW2,
TPM3, SDHD, CDC42, FOXC1, REEP1, MAP3K3, INO80D, METAP1, HYCC1, DNAAF9, TTC23, VHL, AKAP1, OGT, ZNF654, MARCHF3, ISM1, FBXO9, NXPE3, TOMM70, SCRT2, AP1S3, ZNF282, PPM1K, FAM168B,
TRIP12, MANEAL, ADCY6, SFXN2, MAPRE2, ARX, TMEM164, DLG5, KANSL2, LRRC8D, GABBR2, CA11, CREB5, SLC17A7, DEDD2, RNF170, XKR9, ARAP2, LRRC55, DMTF1, GMEB1, SPRED1, SLF2, TMEM87B, ELAVL3,
RAB1A, SMC2, CCDC6, CD5, PCYT1B, NR3C1, ABRAXAS2, SGIP1, JAK2, FOXK2, ANGPTL2, BHLHE22, EFEMP2, JRKL, CCNT2, FBXW7, PPP3R1, SMIM10, NPTX1, NBR1, ITPR1, MCC, BRD4, RICTOR, ENDOU,
SLC10A7, PID1, IL12RB2, HDAC9, P3H2, ATP13A4, YIPF6, LRP2, ATXN10, ZFP91, FAM107B, SOCS7, TUB, NBEA, PRTG, SCML2, AP3M1, FUBP3, TFEC, CRTAP, HOXC8, GPT2, TMEM64, KHDRBS1, RELT,
NOS1AP, TP53INP1, MBTPS2, SLC44A5, CAPRIN1, CDC7, ELOVL6, MON2, ESYT2, BRPF3, MAN1A2, BCL9, YARS1, SZRD1, HMGA2, USP47, SMC6, RPS6KA3, TAF5L, SOS1, VAX2, ATP2B1, NDRG3, RIN3, GUCD1,
MCCD1, SLC39A11, TCF20, MDN1, SAMD4A, DBH, ELAVL2, LAMP1, DBT, ZFHX4, P2RX7, TMEM255A, DTX1, MLXIP, GAPVD1, DTD2, WDFY3, TPRG1L, CDK13, TMOD3, RUNX2, MGAT3, YWHAZ, PDGFRB, TAB3,
IGFBP5, DYRK1A, RNF103-CHMP3, CHMP3, RANBP2, ATXN7L1, NRG3, XPO5, PIP4K2B, CELSR3, MMAA, TMEM132D, GABRB3, TENM4, IRF2BP2, EPS8, GPBP1L1, ANKRD12, UBA6, POLR2F, ANKRD13A, MYO10, RBM15B, TMEM181, SEC22A,
CTNNBIP1, GCNT2, NEK6, RUBCN, ARHGAP29, SEPTIN11, BBS4, CCND2, SOX11, SNX13, CDH2, ZCCHC24, TRMT9B, LFNG, DCC, RBBP5, KLF12, SLC35B3, FLT3, SATB2, DGKG, TLK1, RNF157, IL23A, DLG1,
PPP1CC, FLVCR2, RAP2C, SLC7A14, PTPRJ, NRARP, M6PR, MAFG, ARHGEF37, PDPR, TNFRSF8, ELF2, TAOK1, MFSD11, EIF1, IRF6, ZNF335, RBM24, BIRC6, KLF3, CRKL, BLOC1S5, DNAJB1, SIX2, SLC12A6,
GORAB, NR4A2, TET2, FRMD5, EPHA1, SOX4, EAF1, GALNT4, BDNF, SPARC, CCND1, POC1B-GALNT4, MYT1L, SORT1, JPH3, RNF185, GET4, MTMR6, ROR2, NYAP2, ROBO1, OPCML, BAZ2A, ARL5A, GDNF,
SMCO4, ESR1, CPD, ZSCAN12, WNT4, XKR7, NMT1, TGFBR1, BTBD7, B3GNT1, BARX2, CPLX2, DENR, TMEM26, MYO1C, MEIS1, SCN2B, NPAS3, TCF7L1, NABP1, ATP8B1, PTPRD, THSD4, CUL4B, TCF4,
LINC03042, ZDHHC17, CAMTA1, MALL, RNF24, ATG7, NIPBL, KCNH8, ISY1, MAPK1IP1L, DCAF8, GPM6A, GGA2, MVB12B, MRPL17, MMGT1, CNNM4, SLITRK4, ARL8B, TTBK1, BCL9L, ACSL4, SLC22A6, NQO1, C2orf68,
DPYSL3, CORO1C, RERE, PHF13, RDH11, CCDC8, SPRY3, RAB33B, NALF2, MIDEAS, UNC5B, HAS3, PRDM10, GCC1, VAPB, CPNE8, ZCCHC14, NR3C2, TFAP2A, RAP1GAP2, P4HB, PABIR2, FAM117B, SKI, AKAP19,
MBNL1, OSR1, TMEM220, ARL4C, KCTD20, VASH1, ATF7, CNP, SP6, GRAMD4, UBN2, TMT1A, CSRNP3, AGPAT4, TTC28, SRPK2, TGOLN2, SAMD12, BCL2L2, TIGAR, ZEB1, IGF2BP3, KMT2D, ZNF48, EFNA5,
NOTCH2, ANXA11, TFAP2B, PTPN11, NUAK1, WDR82, ECE1, USF3, NRP1, ARHGAP26, BCL7A, DESI1, DCX, TRIM2, ZNRF1, WNK1, ATXN1, PDCD6IP, PALM2AKAP2, PDK3, TRA2B, EPC2, BCL11B, RAB14, LCOR,
ARL5B, AFAP1, TRPC5, PEG10, DCP1A, CAMK2D, SASH1, NPR3, YPEL2, WIPF2, TNRC6B, PHLPP2, VPS53, MAPK1, PRR11, LSAMP, UBE2R2, SH3TC2, SMARCA5, SIN3A, CDC25B, ANKFY1, ZBTB21, PANK1, PGAP1,
CIMAP1D, ZNRF3, PPP1R9A, CLCN5, IL6ST, KDM2A, CEP68, TRAM2, ZBTB34, ZNF470, ANKH, DUSP19, EDEM1, TRPS1, IER5L, CREB1, IL6R, SLC22A3, HELZ, MAP3K13, EIF4EBP2, LYRM2, BCL11A, NEXMIF, LRP8,
RC3H1, BCAT1, ARHGAP5, ERGIC1, NEMP1, ELL2, RASSF5, TSPYL4, ADAM12, TANC2, CCSER1, MYRF, NFAT5, NFIA, MFAP3L, DNAL1, PSKH1, PPM1E, PHF19, AAK1, RIMKLA, SEC22C, PTGR3, IKZF2, HS2ST1,
RBSN, ZFHX3, TRIQK, ZDHHC21, AGAP2, XPO4, CLCN4, MEX3A, LRRC8C, ZNF24, KCNA1, PCGF3, SP1, POU2F1, CNTNAP2, RUNX1T1, NSL1, LEPROT, PRRG1, ZNF148, UNC5C, LARP4B, SGCD, SGPL1, SMAD4,
MAPT, PTGIS, FAT3, PTCH1, SLC24A2, LRRC58
